PIK3AP1 (Homo sapiens): relations recorded in curated interaction databases

PIK3AP1 interacts with ACBD5 (BioGRID) [PMID 34079125]; ATF2 (BIND) [PMID 15546613]; BTK (HPRD) [PMID 11163197]; CEP170 (IntAct) [PMID 35709258]; CTNNB1 (BIND) [PMID 15592430, 15829968]; DCPS (BioGRID) [PMID 29478914]; DYNLRB1 (BioGRID) [PMID 28718761]; E2F1 (BIND) [PMID 10766737, 11799067]; E2F3 (BIND) [PMID 10766737]; E2F4 (BIND) [PMID 10766737, 11799067, 15525513, 15782160]; FCER1G (IntAct) [PMID 31585087]; GRB2 (IntAct/BioGRID) [PMID 21706016, 21988832, 28514442, 31980649, 33961781]; HTN3 (BioGRID) [PMID 26544073]; ITSN1 (IntAct/BioGRID) [PMID 18654987]; ITSN2 (BioGRID) [PMID 22558309]; JUN (BIND) [PMID 15546613, 16007074]; KAT5 (BIND) [PMID 15829968]; LYN (BioGRID) [PMID 27909057]; MBD2 (BIND) [PMID 14633992]; MBD3 (BIND) [PMID 14633992]; MYC (BioGRID) [PMID 35013218]; MYD88 (BioGRID) [PMID 27909057]; NCK1 (IntAct/BioGRID) [PMID 32296183, 33961781]; NCK2 (IntAct/BioGRID) [PMID 21516116, 26186194, 28514442, 32296183, 33961781]; NRF1 (BIND) [PMID 15525513].
PIK3AP1 interacts with PIK3R1 (HPRD) [PMID 11163197]; PLCG2 (BioGRID) [PMID 27909057]; RBL2 (BIND) [PMID 15525513]; RIGI (BioGRID) [PMID 32513696]; RUVBL2 (BIND) [PMID 15829968]; SARM1 (BioGRID) [PMID 27909057]; SERPINB13 (BIND) [PMID 15829968]; SOSTDC1 (BioGRID) [PMID 32801337]; SYK (BioGRID/HPRD) [PMID 11163197, 27909057]; TAF1 (BIND) [PMID 15988478]; TIRAP (BioGRID) [PMID 27909057]; TLR2 (BioGRID) [PMID 27909057]; TLR4 (BioGRID) [PMID 27909057]; TP63 (BIND) [PMID 15944736]; TRIM67 (BioGRID) [PMID 36215168]; WNT7A (IntAct/BioGRID) [PMID 28514442, 33961781].